Organism: Homo sapiens
Source: Harmonizome dataset GO Biological Process Annotations 2025
Set type: biological process
Association: gene-biological process associations from curated gene annotations
Measurement: association by literature curation

Genes (7):
RAB11FIP5, RAB11FIP1, PPARG, C1QTNF3, HCAR2, RAB11FIP3, IL1B

Gene set: regulation of adiponectin secretion
Any process that modulates the frequency, rate or extent of the regulated release of adiponectin from a cell. (Gene Ontology, GO_0070163)
Link: http://amigo.geneontology.org/amigo/term/GO:0070163
